nortriptyline
Rattus norvegicus, DrugCentral

Targets (5):
- Adra1a (adrenoceptor alpha 1A): pIC50 10.4; gpcr
- Adra1b (adrenoceptor alpha 1B): pKi 6.943; gpcr
- Hrh1 (histamine receptor H 1): pIC50 10.3; gpcr
- Htr1a (5-hydroxytryptamine receptor 1A): pIC50 5.73; gpcr
- Htr1b (5-hydroxytryptamine receptor 1B): pKi 5.837; gpcr
